# histone H3K9me2/H3K9me3 demethylase activity

Organism: Xenopus tropicalis
Source: Gene Ontology annotations
Aspect: molecular function
Evidence codes: IEA electronic annotation

Catalysis of the removal of a methyl group from a tri or a dimethyl-lysine residue at position 9 of the histone H3 protein. This is a dioxygenase reaction that is dependent on Fe(II) and 2-oxoglutarate.

Genes annotated directly (3):
- kdm4c (lysine (K)-specific demethylase 4C): enables, IEA
- kdm4a (lysine (K)-specific demethylase 4A): enables, IEA
- kdm4b (lysine (K)-specific demethylase 4B): enables, IEA

Identifier: GO:0140684
Synonyms: histone H3-tri/dimethyl-lysine-9 demethylase activity
Parent terms: is a 2-oxoglutarate-dependent dioxygenase activity; is a histone H3K9 demethylase activity
